# primary ovarian insufficiency 3

Organism: Saccharomyces cerevisiae S288C
Source: Alliance of Genome Resources disease annotations
Evidence codes: IEA electronic annotation

A primary ovarian insufficiency characterized by the cessation of ovarian function before the age of 40 years, with amenorrhea, hypoestrogenism, and elevated serum gonadotropin concentrations that has material basis in heterozygous mutation in the FOXL2 gene on chromosome 3q22.

Associated genes (1):
- HCM1 (Hcm1p): implicated via orthology, IEA based on FOXL2 (Hsa)

Identifier: DOID:0080860
Synonyms: POF3; premature ovarian failure 3
Parent terms: is a autosomal dominant disease; is a primary ovarian insufficiency
